Relations of Homo sapiens MIR125B2 in curated interaction databases, through Pathway Commons

MIR125B2 interacts with AGO2 (BioGRID) [PMID 21562054].